dihydropyrimidine dehydrogenase (NADP+) activity
Xenopus tropicalis, Gene Ontology annotations

Catalysis of the reaction: 5,6-dihydrouracil + NADP+ = uracil + NADPH + H+.

Identifier: GO:0017113
Synonyms: dihydropyrimidine dehydrogenase activity
Parent terms: is a oxidoreductase activity, acting on the CH-CH group of donors, NAD or NADP as acceptor
Aspect: molecular function
Evidence codes: IBA biological aspect of ancestor; IEA electronic annotation

Genes annotated directly (1):
- dpyd (dihydropyrimidine dehydrogenase): enables, IEA; IBA
